Nr4a1
Mus musculus, miEAA, TransmiR Transcription factors precursor

microRNAs (112):
- mmu-mir-7092
- mmu-mir-1298
- mmu-mir-211
- mmu-mir-7015
- mmu-mir-329
- mmu-mir-6359
- mmu-mir-380
- mmu-mir-143
- mmu-mir-3095
- mmu-mir-466f-1
- mmu-mir-709
- mmu-mir-30e
- mmu-mir-3552
- mmu-mir-379
- mmu-let-7j
- mmu-mir-449b
- mmu-mir-6349
- mmu-mir-3064
- mmu-mir-6374
- mmu-mir-678
- mmu-mir-8090
- mmu-mir-1904
- mmu-mir-323
- mmu-mir-8094
- mmu-mir-6344
- mmu-mir-763
- mmu-mir-6957
- mmu-mir-6236
- mmu-mir-10b
- mmu-mir-6938
- mmu-mir-6540
- mmu-mir-3964
- mmu-mir-7010
- mmu-mir-5620
- mmu-mir-1911
- mmu-mir-147
- mmu-mir-6948
- mmu-mir-6980
- mmu-mir-199a-1
- mmu-mir-3088
- mmu-mir-133a-2
- mmu-mir-448
- mmu-let-7g
- mmu-mir-7087
- mmu-mir-449a
- mmu-mir-486a
- mmu-mir-5112
- mmu-mir-758
- mmu-mir-193b
- mmu-mir-6918
- mmu-mir-122b
- mmu-mir-764
- mmu-mir-695
- mmu-mir-12204
- mmu-mir-7116
- mmu-mir-299a
- mmu-mir-145a
- mmu-mir-7029
- mmu-mir-466m
- mmu-mir-7083
- mmu-mir-466f-2
- mmu-mir-1970b
- mmu-mir-761
- mmu-mir-3473c
- mmu-mir-6975
- mmu-mir-128-2
- mmu-mir-669d
- mmu-mir-6973a
- mmu-mir-7040
- mmu-mir-6983
- mmu-mir-2139
- mmu-mir-669l
- mmu-mir-12178
- mmu-mir-139
- mmu-mir-466f-4
- mmu-mir-133c
- mmu-mir-504
- mmu-mir-1912
- mmu-mir-5126
- mmu-mir-876
- mmu-mir-744
- mmu-mir-3112
- mmu-mir-101c
- mmu-mir-7676-2
- mmu-mir-3074-2
- mmu-mir-7651
- mmu-mir-1197
- mmu-mir-5129
- mmu-mir-1264
- mmu-mir-122
- mmu-mir-5108
- mmu-mir-449c
- mmu-mir-669f
- mmu-mir-6405
- mmu-mir-8106
- mmu-mir-6956
- mmu-mir-6933
- mmu-mir-7027
- mmu-mir-669e
- mmu-mir-378c
- mmu-mir-6387
- mmu-mir-5124b
- mmu-mir-7036a
- mmu-mir-5104b
- mmu-mir-686
- mmu-mir-411
- mmu-mir-218-1
- mmu-mir-1969
- mmu-mir-669b
- mmu-mir-6898
- mmu-mir-759
- mmu-mir-7652
